Organism: Candida tropicalis MYA-3404
Source: Gene Ontology annotations
Aspect: cellular component
Evidence codes: IEA electronic annotation

Genes annotated directly: located in, IEA (9):
- CDC11
- SMT3 (SUMO family protein)
- CDC3
- GIN4 (protein kinase)
- INT1 (Int1p)
- SEP7
- HSL1 (protein kinase)
- CDC10
- CDC12

Further genes annotated to more specific terms (1):
- NAP1 (histone chaperone)

GO term: septin ring
A tight ring-shaped structure that forms in the division plane at the site of cytokinesis; composed of members of the conserved family of filament-forming proteins called septins as well as septin-associated proteins. This type of septin structure is observed at the bud neck of budding fungal cells, at the site of cell division in animal cells, at the junction between the mother cell and a pseudohyphal projection, and also within hyphae of filamentous fungi at sites where a septum will form.
Identifier: GO:0005940
Parent terms: is a septin cytoskeleton; part of cytoskeleton; part of cell cortex
Child terms with annotated genes: cellular bud neck septin ring (4); hyphal septin ring (2)
